Organism: Rattus norvegicus
Source: Alliance of Genome Resources disease annotations
Evidence codes: IDA direct assay; IEA electronic annotation; IEP expression pattern; IMP mutant phenotype

Associated genes (21):
- Angpt2 (angiopoietin 2): marker, IEP PMID:18272601 | implicated, IDA PMID:16014048
- C3 (complement C3): implicated via orthology, IEA based on C3 (Mmu)
- Ccl2 (C-C motif chemokine ligand 2): implicated, IMP PMID:10411686
- Ccn2 (cellular communication network factor 2): marker, IEP PMID:15172885
- Ccr6 (C-C motif chemokine receptor 6): marker, IEP PMID:23192593
- Cdk2 (cyclin dependent kinase 2): implicated, IMP PMID:17893107
- Cdkn1b (cyclin-dependent kinase inhibitor 1B): marker, IEP PMID:16787597
- Cfb (complement factor B): implicated via orthology, IEA based on CFB (Hsa)
- Cfh (complement factor H): implicated via orthology, IEA based on CFH (Hsa), Cfh (Mmu)
- Cxcr1 (C-X-C motif chemokine receptor 1): marker, IEP PMID:23336303
- Edn1 (endothelin 1): implicated, IMP PMID:11601021 | marker, IEP PMID:8569091
- Ep300 (EP300 lysine acetyltransferase): implicated, IMP PMID:24344329
- F5 (coagulation factor V): implicated, IMP PMID:15172885
- Fn1 (fibronectin 1): marker, IEP PMID:10082755 | implicated via orthology, IEA based on FN1 (Hsa)
- Il1b (interleukin 1 beta): implicated, IDA PMID:21871881
- Myoc (myocilin): marker, IEP PMID:15610237
- Pfn1 (profilin 1): implicated, IDA PMID:8651905
- Prf1 (perforin 1): marker, IEP PMID:10886554
- Sparc (secreted protein acidic and cysteine rich): marker, IEP PMID:8644857
- Tgfbr2 (transforming growth factor, beta receptor 2): implicated, IDA PMID:11703592
- Tslp (thymic stromal lymphopoietin): implicated via orthology, IEA based on Tslp (Mmu)

Further genes annotated to more specific terms (2):
- Sox18 (SRY-box transcription factor 18)
- Dgke (diacylglycerol kinase epsilon)

Disease: membranoproliferative glomerulonephritis
Chronic glomerulonephritis characterized histologically by proliferation of MESANGIAL CELLS, increase in the MESANGIAL EXTRACELLULAR MATRIX, and a thickening of the glomerular capillary walls. This may appear as a primary disorder or secondary to other diseases including infections and autoimmune disease SYSTEMIC LUPUS ERYTHEMATOSUS. Various subtypes are classified by their abnormal ultrastructures and immune deposits. Hypocomplementemia is a characteristic feature of all types of MPGN.
Identifier: DOID:2920
Synonyms: chronic glomerulonephritis, lobular; Dense Deposit Disease; Hypocomplementemic Glomerulonephritis; lobular glomerulonephritis; Membranoproliferative Glomerulonephritis, Type I; Mesangiocapillary Glomerulonephritis
Parent terms: is a immune system disease; is a Chronic Mesangial Proliferative Glomerulonephritis
Child terms with annotated genes: nephrotic syndrome type 7 (1); hypotrichosis-lymphedema-telangiectasia-renal defect syndrome (1)
